# Short columella

Organism: Homo sapiens
Source: DisGeNET, all sources
Class: Finding

Score 0.1 to 0.3 (20):
- ACTB (actin beta)
- ACTG1 (actin gamma 1)
- ALX3 (ALX homeobox 3)
- CENPF (centromere protein F)
- DNMT3A (DNA methyltransferase 3 alpha)
- ERF (ETS2 repressor factor)
- RAP1A (RAP1A, member of RAS oncogene family)
- RAP1B (RAP1B, member of RAS oncogene family)
- SHH (sonic hedgehog signaling molecule)
- TWIST1 (twist family bHLH transcription factor 1)
- KDM6A (lysine demethylase 6A)
- BRPF1 (bromodomain and PHD finger containing 1)
- KMT2D (lysine methyltransferase 2D)
- NAA10 (N-alpha-acetyltransferase 10, NatA catalytic subunit)
- PIGQ (phosphatidylinositol glycan anchor biosynthesis class Q)
- LMBR1 (limb development membrane protein 1)
- EHMT1 (euchromatic histone lysine methyltransferase 1)
- B3GLCT (beta 3-glucosyltransferase)
- CEP120 (centrosomal protein 120)
- NALCN (sodium leak channel, non-selective)

UMLS: C1857479
